Factor: HCFC1 (host cell factor C1)
Species: Homo sapiens
Database: ChIP-Atlas target genes
Method: ChIP-seq peaks within 1 kb of the transcription start site, averaged over public experiments; at most 1,000 genes are listed

Genes ranked by mean peak score (1000):
TCEA2, TBL3, CIAO3, USP31, DDX23, CLEC16A, ORMDL3, IFRD2, DSTYK, BOD1, ZFYVE28, CFAP99, ZNF554, RPS7, ST3GAL2, STAU1, TFEB, PANK4, TSC2, NTHL1, TMEM101, TTC33, CHMP4B, FAM222A, TBX6,
CALCOCO1, ATP5F1D, PSMD11, RPIA, EIF2S2, ZNF354A, PIGU, UBAC1, GSPT1, COMMD9, NTAN1, SLC38A7, C8orf76, MORF4L1, SPECC1, CALR3, C19orf44, ZNF169, NCOA3, TOR2A, ZNF26, BANP, UCKL1, LUC7L, C19orf53,
RPL8, GPT2, CLPB, PEMT, MED27, GPKOW, SCNM1, LYSMD1, CSRNP2, USP35, KCTD21, ZFYVE1, NUP153, ZNF862, PPRC1, SNX17, EIF2B4, SKP2, LMBRD2, ZNF605, BUB1B, AHCYL2, BIRC5, ZNF420, TMEM127,
CLPTM1L, CIAO1, RAB29, DCP1A, WDPCP, MDH1, ZNF56P, CLINT1, TMEM115, GTF2H4, CRTC2, PRRG2, NOSIP, RPS6KB2, SSNA1, ANAPC2, SLC35B4, PHF13, TRUB1, TMEM208, FBXL9P, UQCC4, DGAT1, ZNF337, TRAF7,
KBTBD6, SCAMP4, ADAT3, C7orf25, RAB1A, MARCHF5, CPEB3, ASXL1, TMTC3, CEP290, RPS3, NUF2, BET1, CHCHD6, TTC13, SCRIB, VAMP7, QTRT2, CCDC191, ACP6, KBTBD7, NPRL2, CYB561D2, CNOT1, BOLA1,
WDR87, SIPA1L3, NOP14, GRK4, AHCTF1, BUB3, DDX47, TRAPPC3, PANK3, CEP128, USP48, PAFAH2, BCKDK, ZNF189, MRPL50, RPS13, ZNF2, MPI, RBL2, R3HCC1L, B3GALNT2, PHB1, SSR2, HSPH1, DNM1L,
ZCCHC8, DYNC2LI1, CCP110, MED11, UBQLN4, LAMTOR2, ZC3H11A, STK25, RPL18A, JOSD2, PA2G4, STX16, WNK1, WBP2, PNPLA6, ATP5PO, GAPVD1, ZFR, NOC4L, DDX51, PPP1R12C, CC2D1A, BRME1, PPP6C, LTA4H,
RDH14, ZNF286A, MAPKAPK5, CCDC146, ZFYVE19, DNAJC17, RALBP1, NUDCD1, LETM1, ABCF2, RAB8B, IQGAP3, RIDA, POP1, MYBL1, SLC25A19, HIKESHI, ZNF324B, ZNF25, WRAP73, TRIP4, FASTKD1, ADAT1, BTRC, MED15,
RPL15, NKIRAS1, SEC11C, PPP1R12B, SNAPC3, CLP1, ADSS2, THRAP3, CAPN10, INVS, ERP44, GATB, UCK1, BABAM1, DPM3, THOC6, KAT2A, HCFC1R1, IFTAP, ZNF529, TRIAP1, MAX, SOX6, C11orf58, SLC37A3,
NUDT13, ZW10, TSNAXIP1, RANBP10, CTU1, ZNF527, C12orf43, PHLPP1, REXO2, RPGRIP1L, FTO, RAB5C, NDUFS3, KBTBD4, VPS41, PCM1, COX7C, ZNF589, SMIM13, TOR1AIP1, FAM193A, MGRN1, MARS1, ARHGAP9, SCAMP3,
CDK5RAP2, ZNF235, PGM2L1, WAPL, RPP30, RIC8B, RNASEH2A, METTL3, METTL26, INO80B, EDEM2, TTLL11, TMEM59, RPL12, LRSAM1, MRPL19, SLC38A9, RTEL1, TIMM13, SEL1L, SERPINI1, PDCD10, TERF2, IPO7, FOXO4,
UNK, VPS50, HEPACAM2, VKORC1, TMEM147, UBL7, SNX27, WASF1, LRWD1, CDC40, ALKBH4, TOR1A, NR1H3, ACP2, CWC25, ZNF268, EIF1B, DPM2, CCDC86, FYCO1, NDUFB10, OSCAR, NDUFA3, ZSCAN22, MAF1,
ZNF749, SF3A3, RPP40, PSMB4, JRK, MTM1, CRK, HSBP1, AHCY, ZFP14, MEX3A, LMNA, TRAK2, STRADB, MITF, DHX33, ITPR1, DNAAF3, DERL1, UBE2V1, ABLIM2, COA3, CNTD1, ZNF449, ATP13A2,
UBA1, ZNF628, POGLUT2, BIVM, ZNF354B, TMEM245, NCDN, KIAA0319L, THYN1, ACAD8, MMACHC, CCDC163, PLEKHA1, DNM1, CIZ1, ZNF571, ZNF540, AP2B1, GID4, ATPAF2, PNKD, AAMP, TOGARAM1, KLHL28, TMED9,
EIF2D, SIRT2, NFKBIB, SPDYE14, SPDYE10, WRNIP1, ZNF221, ZNF774, APH1A, WASHC4, FEM1A, ZNF224, VAPA, ELP6, ZNF225, RPS20, UBA52, DCTN2, STRN, PES1, FBXO48, APLF, TNFAIP1, RANGAP1, IFT20,
ZNF277, DOCK4, NDUFV1, GTF2H3, EIF2B1, STRIP1, SMIM30, SETMAR, CCDC77, BCORL1, CTNNBL1, MATCAP2, TMEM102, CUEDC2, TXNDC9, EIF5B, CAPN15, FBXO38, SCAF1, PSMD4, TXLNG, ESPL1, POLR2E, AKIRIN2, NUP107,
NEDD8-MDP1, NEDD8, LHPP, GMPR2, TRPC4AP, RNMT, MIMS1, CNPY2, CASTOR2, MRPL24, DESI2, SYMPK, FOXA3, ABRAXAS2, EIF3CL, EIF3C, CCDC59, FBXO46, SDF4, B3GALT6, MRPL21, IGHMBP2, SMARCAL1, NR6A1, DYNC1I2,
MRPS15, DUS2, DDX28, NPL, MAP1LC3B, FBXO31, ZNF500, ZNF451, ZNF317, HIRIP3, VIPAS39, AHSA1, LARS1, DNAJA3, TMEM186, PMM2, FBXL18, LEMD2, RAB30, ATP5MF-PTCD1, ATP5MF, TMEM214, TIMM21, FBXO15, PSMC4,
ATL3, AURKAIP1, WASHC3, XRRA1, SPCS2, AP2S1, FAM185A, ZFP1, ZNF417, CLDND1, BICD2, CCDC117, GINS3, VRK1, RETSAT, PABPC1, MRPL20, DFFA, CCDC150, ZNF567, SKIC2, NELFE, NDUFS2, NFKBIL1, ATP6V1G2,
PRCC, TTC1, DMAC1, MYL6B, EXO1, KIF15, KIAA1143, CCAR2, ZNF446, PGBD4, EMC7, ABCC5, VEZT, FGD6, C1orf159, CTDP1, RPL37, KANSL1, CCDC90B, CNIH4, WDR59, PSMD10, ATG4A, XPO6, FAM168A,
ZNF550, ZNF230, DNAJC18, RAD18, MAD2L1BP, KMT2B, GTPBP2, GPD1L, RABAC1, SEC13, DTX2, ZNF17, ING3, TMEM43, CHCHD4, RALGAPA2, SIRT4, HSPA13, IPO13, ZSCAN32, ZNF174, CARS1, M6PR, KLRG1, WDTC1,
MXI1, CTIF, FNTB, PRR14, WDR53, MICOS13, HSD11B1L, FBXO45, SASS6, TSSC4, TRMT1L, SWT1, VCPIP1, C8orf44-SGK3, PEX26, NUMA1, LRTOMT, ZNF586, N4BP2L2, ZNF32, GTF2I, CCDC126, ACLY, ITCH, POLR1B,
LSM10, EXOC6B, POLK, CERT1, ZNF584, ZNF37A, CHCHD3, TAB3, ZNF444, FIS1, INPP5B, CDK8, INCENP, MED23, GEMIN6, SNAPIN, ZNFX1, LCORL, ZNF684, FAM234B, XPOT, TCOF1, BAX, SERBP1, TRMT61B,
CCDC174, SERP1, EIF2A, KIAA1191, THOC3, JTB, CSTF1, AURKA, ZNF573, ZDHHC14, RNASEH2C, RBM6, SFXN5, RPL6, BLOC1S5, SRCAP, PDE6D, LOC730183, COPS7B, PTCD3, POLR1A, PCIF1, PACC1, ZNF226, TSN,
USP30, ZNF585A, MTR, PSMA2, MRPL32, ZBTB17, MYORG, COQ9, CIAPIN1, CAMLG, TBC1D23, SHPK, CTNS, DAZAP1, MRPS23, FTSJ1, PRIM1, UTP11, GFUS, ZNF530, LRGUK, IPPK, NCLN, TMEM160, TMEM69,
GPBP1L1, ENTREP3, ZNF211, PRORP, PPP2R3C, DDX49, COPE, SGF29, MIGA1, SCYL3, ING4, TMEM94, POMGNT2, SRPRB, SMUG1, SESN1, CEP57L1, ZFP90, UBE2N, SLX1B, SLX1A, BOLA2B, BOLA2, CBX1, TMEM33,
RLIG1, GPANK1, CSNK2B, ZNF112, WRN, PURG, THAP1, SSU72, SLC68A1, ZNF45, ARMH3, TSSK6, NDUFA13, ADCK1, ZNF485, LLGL1, TSACC, CCT3, MRPS22, CEP97, TM9SF4, ARPP19, FDPS, ADPGK, SSR3,
PRMT6, PDIA5, ALG14, DHX30, SLC4A2, CDK5, DAAM1, GMPPA, PRKCSH, ODAD3, METTL17, EXOC4, KLHL24, ZNF484, RAB7A, CALCOCO2, ATG4C, RDH11, TTC16, RRM1, PTRH1, ZNF419, OVCA2, STARD10, MED24,
HSCB, CHEK2, ZNF721, PIGG, BRMS1L, ZNF155, L3MBTL2, AP2M1, RPS26, TIMM22, SMG5, FBXW11, RAD51B, SLC44A1, SF3B2, POMZP3, SLC29A2, INSIG2, ZDHHC16, EXOSC1, AHCYL1, TMOD3, ZNF624, NICN1, CREBL2,
C16orf86, PSMB6, UBE2D1, INTS9, HMBOX1, TMED5, CCDC18, ZNF79, CNOT4, HAUS6, VTI1B, KCTD5, ENOX2, CCPG1, PIERCE2, ZNF747, MRPL42, ARMC5, UBXN4, GALM, DIMT1, TUFM, SH2B1, PRKCI, MTMR9,
BDP1, YWHAG, CDC6, ZNF274, GDAP1, SLC31A2, ERI3, ZCWPW2, TMEM109, RBBP5, AZI2, RBBP9, PPP2R5B, ZNF764, SLF2, SMIM11B, SMIM11, RAB1B, GGH, FBXO9, HDAC8, KNSTRN, ZNF284, RTTN, NR1H2,
EXD2, RNF166, CTU2, RAB6A, KAT7, BOLA2-SMG1P6, TMEM161A, PAGR1, SPC25, OPA1, PRUNE1, MINDY1, ELOC, PUS3, DDX25, ZNF587, ZNF891, ZNF10, UBR2, GALK2, COPS2, DYNC2I2, NUP214, FAM193B, EXOSC4,
TFAP4, NAT10, CBR4, HTRA2, CEP350, SKIC3, ARSK, UBL3, SPHK2, PSMD3, VPS45, SPEF1, SF3B6, FAM228B, AFG1L, MEA1, KLHDC3, SNX16, POLRMT, DMAP1, CDC25A, TFPT, PRPF31, ZBTB7A, PPP1R14B,
NAPB, ANGEL2, VPS4B, EMSY, TRIM16, PCBP2, STX10, IER2, CD2BP2, LMAN2, MACROD1, FARSA, CXXC1, CSDE1, NARS1, ZNF283, PHF12, TMEM150A, ZNF776, SRRM2, PHACTR4, TPGS1, TACO1, PAK2, ZNF165,
HACE1, LOC100289561, NFATC2IP, FAM149B1, ECD, ZNF879, SUGP1, MAU2, SUFU, ACTR1A, MRPL54, APBA3, ZNF227, SSBP1, ZNF133, ZNF599, PRPF4, CDC26, SNRPE, MFN2, PTBP1, DFFB, CEP104, CFDP1, OSBPL11,
SNW1, SLX4IP, ZNF239, AKAP8, VPS35L, BDH2, BBS9, ZSCAN20, IFT70A, CDK9, ZNF180, ZNF614, WDFY2, SP4, DNAJC11, ZNF384, LRRC45, CENPX, ZNF691, CLPP, ZSCAN2, RPP21, CRADD, WDR4, PRPF6,
PAPOLA, MRPS31, ICE1, TMEM258, ITSN1, FEN1, CRYZL1, CWC22, COPS8, ZNF782, MTRF1, SUPT5H, ZNF513, MRPL44, CFL1, AP5S1, ZNF416, TSNAX, ZNF84, TMEM222, CMPK1, CDK19, AMD1, RPL18, ATP6V1F,
ZNF350, NME1-NME2, NME1, MEN1, TOR1B, IPO8, CCDC124, THAP4, KRR1, ATG4B, ALG10B, COMMD1, CCT4, TBC1D8B, ZNF546, TMED10, TRMT44, ACOX3, TOMM40L, MRPL55, RPL27, ZNF436, ECH1, WDR18, SPAST,
PRKN, PACRG, SLX9, SRSF11, LRRC40, NMT1, GPR108, DCAKD, STX18, DYM, LMAN2L, USE1, RCAN1, SUCLG1, DUS1L, ZNRD2, PPIB, RACGAP1, SNX3, MFF, RPL29, ZNF260, FAM156B, FAM156A, SESN2,
HEXIM2, PSMC5, FTSJ3, RPS3A, NOP16, HIGD2A, TPX2, WDR24, TRIM16L, ARHGAP19, LRRC8A, KYAT1, RBSN, PSMC3, MAGOH, HSP90B1, RBM41, SLMAP, NDUFS7, CANT1, TBC1D31, ZNF229, YIPF2, TIMM29, IFRD1
